Organism: Homo sapiens
Source: miEAA, GO Annotations indirect mature

microRNAs (55):
- hsa-miR-4472
- hsa-miR-411-5p
- hsa-miR-3180
- hsa-miR-655-5p
- hsa-miR-100-5p
- hsa-miR-3196
- hsa-miR-3160-5p
- hsa-miR-122-5p
- hsa-miR-1237-5p
- hsa-miR-4714-3p
- hsa-miR-6832-5p
- hsa-miR-92a-2-5p
- hsa-miR-4728-3p
- hsa-miR-34c-5p
- hsa-miR-4778-3p
- hsa-miR-6816-5p
- hsa-miR-6846-5p
- hsa-miR-377-5p
- hsa-miR-22-3p
- hsa-miR-335-5p
- hsa-miR-588
- hsa-miR-4447
- hsa-miR-10a-5p
- hsa-miR-6823-5p
- hsa-miR-4435
- hsa-miR-4716-5p
- hsa-miR-6875-3p
- hsa-miR-8077
- hsa-miR-6826-3p
- hsa-miR-1281
- hsa-miR-548s
- hsa-miR-484
- hsa-miR-3187-3p
- hsa-miR-197-3p
- hsa-miR-34a-5p
- hsa-miR-124-3p
- hsa-miR-296-3p
- hsa-miR-4697-5p
- hsa-miR-4524b-3p
- hsa-miR-135a-5p
- hsa-miR-4663
- hsa-miR-3155b
- hsa-miR-6086
- hsa-miR-4524a-3p
- hsa-miR-7160-5p
- hsa-miR-3155a
- hsa-miR-6795-3p
- hsa-miR-4755-3p
- hsa-miR-4701-5p
- hsa-miR-6848-5p
- hsa-miR-7162-3p
- hsa-miR-3180-3p
- hsa-miR-4488
- hsa-miR-3621
- hsa-miR-4781-3p

microRNA set: behavioral fear response (GO:0001662)
